Organism: Homo sapiens
Source: Human Phenotype Ontology gene annotations
Further genes annotated only to more specific terms: 476

Genes with this phenotype in their diseases (135):
- AIFM1 (apoptosis inducing factor mitochondria associated 1): Leukoencephalopathy-spondyloepimetaphyseal dysplasia syndrome (ORPHA:83629, frequent)
- ANKH (ANKH inorganic pyrophosphate transport regulator): Familial calcium pyrophosphate deposition (ORPHA:1416, occasional)
- ANOS1 (anosmin 1): Kallmann syndrome (ORPHA:478, frequent)
- ARL6IP6 (ARF like GTPase 6 interacting protein 6): Cutis marmorata telangiectatica congenita (ORPHA:1556, occasional)
- BMP1 (bone morphogenetic protein 1): osteogenesis imperfecta type 13 (OMIM:614856, 2/2)
- BMP15 (bone morphogenetic protein 15): 46,XX gonadal dysgenesis (ORPHA:243, frequent)
- BNC1 (basonuclin zinc finger protein 1): 46,XX gonadal dysgenesis (ORPHA:243, frequent)
- BRCA1 (BRCA1 DNA repair associated): Fanconi anemia (ORPHA:84, occasional)
- BRCA2 (BRCA2 DNA repair associated): Fanconi anemia (ORPHA:84, occasional)
- BRIP1 (BRCA1 interacting DNA helicase 1): Fanconi anemia (ORPHA:84, occasional)
- CASR (calcium sensing receptor): Autosomal dominant hypocalcemia (ORPHA:428, occasional)
- CCDC134 (coiled-coil domain containing 134): osteogenesis imperfecta, type XXII (OMIM:619795, 3/3)
- CCDC141 (coiled-coil domain containing 141): Kallmann syndrome (ORPHA:478, frequent)
- CCN2 (cellular communication network factor 2): spondyloepimetaphyseal dysplasia, Li-Shao-Li type (OMIM:621099, 6/8)
- CDKN1B (cyclin dependent kinase inhibitor 1B): Multiple endocrine neoplasia type 1 (ORPHA:652, frequent)
- CDKN2B (cyclin dependent kinase inhibitor 2B): Multiple endocrine neoplasia type 1 (ORPHA:652, frequent)
- CHD6 (chromodomain helicase DNA binding protein 6): Hallermann-Streiff syndrome (ORPHA:2108, very frequent)
- CHD7 (chromodomain helicase DNA binding protein 7): Kallmann syndrome (ORPHA:478, frequent)
- CLCN7 (Cl-/H+ antiporter 7): Autosomal recessive malignant osteopetrosis (ORPHA:667, very frequent)
- COL1A1 (collagen type I alpha 1 chain): osteogenesis imperfecta type 4 (OMIM:166220); combined osteogenesis imperfecta and Ehlers-Danlos syndrome 1 (OMIM:619115, 7/7)
- COL1A2 (collagen type I alpha 2 chain): osteogenesis imperfecta type 4 (OMIM:166220)
- COL2A1 (collagen type II alpha 1 chain): Spondylometaphyseal dysplasia, 'corner fracture' type (ORPHA:93315, very rare); Spondyloepiphyseal dysplasia congenita (ORPHA:94068, occasional)
- CTNNB1 (catenin beta 1): Familial exudative vitreoretinopathy (ORPHA:891, occasional)
- CYB5A (cytochrome b5 type A): 46,XY difference of sex development due to isolated 17,20-lyase deficiency (ORPHA:90796, very frequent)
- CYP11A1 (cytochrome P450 family 11 subfamily A member 1): Inherited isolated adrenal insufficiency due to partial CYP11A1 deficiency (ORPHA:289548, very frequent); 46,XY difference of sex development-adrenal insufficiency due to CYP11A1 deficiency (ORPHA:168558, very frequent)
- CYP17A1 (cytochrome P450 family 17 subfamily A member 1): 46,XY difference of sex development due to isolated 17,20-lyase deficiency (ORPHA:90796, very frequent)
- DBR1 (debranching RNA lariats 1): xerosis and growth failure with immune and pulmonary dysfunction syndrome (OMIM:620510, 2/4)
- DCC (DCC netrin 1 receptor): Kallmann syndrome (ORPHA:478, frequent)
- DNAJC21 (DnaJ heat shock protein family (Hsp40) member C21): bone marrow failure syndrome 3 (OMIM:617052)
- DUSP6 (dual specificity phosphatase 6): Kallmann syndrome (ORPHA:478, frequent)
- EMX2 (empty spiracles homeobox 2): Kallmann syndrome (ORPHA:478, frequent)
- ERCC4 (ERCC excision repair 4, endonuclease catalytic subunit): Fanconi anemia (ORPHA:84, occasional)
- EXT2 (exostosin glycosyltransferase 2): seizures-scoliosis-macrocephaly syndrome (OMIM:616682, 1/4); Seizures-scoliosis-macrocephaly syndrome (ORPHA:466926, very frequent)
- FAAP100 (FA core complex associated protein 100): Fanconi anemia (ORPHA:84, occasional)
- FANCA (FA complementation group A): Fanconi anemia (ORPHA:84, occasional)
- FANCB (FA complementation group B): Fanconi anemia (ORPHA:84, occasional)
- FANCC (FA complementation group C): Fanconi anemia (ORPHA:84, occasional)
- FANCD2 (FA complementation group D2): Fanconi anemia (ORPHA:84, occasional)
- FANCE (FA complementation group E): Fanconi anemia (ORPHA:84, occasional)
- FANCF (FA complementation group F): Fanconi anemia (ORPHA:84, occasional)
- FANCG (FA complementation group G): Fanconi anemia (ORPHA:84, occasional)
- FANCI (FA complementation group I): Fanconi anemia (ORPHA:84, occasional)
- FANCL (FA complementation group L): Fanconi anemia (ORPHA:84, occasional)
- FANCM (FA complementation group M): Fanconi anemia (ORPHA:84, occasional)
- FARSB (phenylalanyl-tRNA synthetase subunit beta): Rajab interstitial lung disease with brain calcifications 1 (OMIM:613658, 2/5)
- FEZF1 (FEZ family zinc finger 1): Kallmann syndrome (ORPHA:478, frequent)
- FGF17 (fibroblast growth factor 17): Kallmann syndrome (ORPHA:478, frequent)
- FGF8 (fibroblast growth factor 8): Kallmann syndrome (ORPHA:478, frequent)
- FGFR1 (fibroblast growth factor receptor 1): Kallmann syndrome (ORPHA:478, frequent)
- FIGLA (folliculogenesis specific bHLH transcription factor): 46,XX gonadal dysgenesis (ORPHA:243, frequent)
- FLRT3 (fibronectin leucine rich transmembrane protein 3): Kallmann syndrome (ORPHA:478, frequent)
- FN1 (fibronectin 1): Spondylometaphyseal dysplasia, 'corner fracture' type (ORPHA:93315, very rare)
- FSHR (follicle stimulating hormone receptor): 46,XX gonadal dysgenesis (ORPHA:243, frequent)
- FXN (frataxin): Friedreich ataxia (ORPHA:95, occasional)
- FZD4 (frizzled class receptor 4): Familial exudative vitreoretinopathy (ORPHA:891, occasional)
- GALT (galactose-1-phosphate uridylyltransferase): Classic galactosemia (ORPHA:79239, occasional)
- GET4 (guided entry of tail-anchored proteins factor 4): congenital disorder of glycosylation, type IIy (OMIM:620200, 1/1)
- GLA (galactosidase alpha): Fabry disease (ORPHA:324, occasional)
- GNA11 (G protein subunit alpha 11): Autosomal dominant hypocalcemia (ORPHA:428, occasional); Cutis marmorata telangiectatica congenita (ORPHA:1556, occasional)
- GNAS (GNAS complex locus): Pseudohypoparathyroidism type 1A (ORPHA:79443, occasional)
- HBB (hemoglobin subunit beta): Beta-thalassemia intermedia (ORPHA:231222, frequent)
- HESX1 (HESX homeobox 1): Kallmann syndrome (ORPHA:478, frequent)
- HGD (homogentisate 1,2-dioxygenase): Alkaptonuria (ORPHA:56, occasional)
- HS6ST1 (heparan sulfate 6-O-sulfotransferase 1): Kallmann syndrome (ORPHA:478, frequent)
- IGFALS (insulin like growth factor binding protein acid labile subunit): Short stature due to primary acid-labile subunit deficiency (ORPHA:140941, occasional)
- IL17RD (interleukin 17 receptor D): Kallmann syndrome (ORPHA:478, frequent)
- ITGAV (integrin subunit alpha V): immune dysregulation, neurodevelopmental defects, and colitis (OMIM:621375, 1/1)
- KIF1A (kinesin family member 1A): Hereditary sensory and autonomic neuropathy type 2 (ORPHA:970, very frequent)
- LEMD2 (LEM domain nuclear envelope protein 2): Marbach-Rustad progeroid syndrome (OMIM:619322, 1/2)
- LMNA (lamin A/C): Atypical Werner syndrome (ORPHA:79474, very frequent); Hutchinson-Gilford progeria syndrome (ORPHA:740, occasional)
- LMX1B (LIM homeobox transcription factor 1 beta): Nail-patella syndrome (ORPHA:2614, occasional)
- LRP5 (LDL receptor related protein 5): osteoporosis-pseudoglioma syndrome (OMIM:259770, 4/4); Familial exudative vitreoretinopathy (ORPHA:891, occasional)
- MAD2L2 (mitotic arrest deficient 2 like 2): Fanconi anemia (ORPHA:84, occasional)
- MAP2K1 (mitogen-activated protein kinase kinase 1): cardiofaciocutaneous syndrome 3 (OMIM:615279, 1/3)
- MBTPS1 (membrane bound transcription factor peptidase, site 1): spondyloepiphyseal dysplasia, kondo-fu type (OMIM:618392, 1/1)
- MEN1 (menin 1): Multiple endocrine neoplasia type 1 (ORPHA:652, frequent)
- MMP13 (matrix metallopeptidase 13): Metaphyseal chondrodysplasia, Spahr type (ORPHA:2501, very frequent)
- MRPS22 (mitochondrial ribosomal protein S22): 46,XX gonadal dysgenesis (ORPHA:243, frequent)
- MSH4 (mutS homolog 4): 46,XX gonadal dysgenesis (ORPHA:243, frequent)
- NAE1 (NEDD8 activating enzyme E1 subunit 1): neurodevelopmental disorder with dysmorphic facies and ischiopubic hypoplasia (OMIM:620210, 4/4)
- NDNF (neuron derived neurotrophic factor): Kallmann syndrome (ORPHA:478, frequent)
- NDP (norrin cystine knot growth factor NDP): Familial exudative vitreoretinopathy (ORPHA:891, occasional)
- NFATC2 (nuclear factor of activated T cells 2): joint contractures, osteochondromas, and B-cell lymphoma (OMIM:620232, 1/1)
- NFIX (nuclear factor I X): Marshall-Smith syndrome (ORPHA:561, frequent)
- NGLY1 (N-glycanase 1): Alacrimia-choreoathetosis-liver dysfunction syndrome (ORPHA:404454, occasional)
- NLRP3 (NLR family pyrin domain containing 3): CINCA syndrome (ORPHA:1451, occasional)
- NR5A1 (nuclear receptor subfamily 5 group A member 1): 46,XX gonadal dysgenesis (ORPHA:243, frequent)
- NUP107 (nucleoporin 107): 46,XX gonadal dysgenesis (ORPHA:243, frequent)
- OFD1 (OFD1 centriole and centriolar satellite protein): Orofaciodigital syndrome type 1 (ORPHA:2750, frequent)
- OSTM1 (osteoclastogenesis associated transmembrane protein 1): Autosomal recessive malignant osteopetrosis (ORPHA:667, very frequent)
- P4HB (prolyl 4-hydroxylase subunit beta): Cole-Carpenter syndrome 1 (OMIM:112240, 2/2)
- PALB2 (partner and localizer of BRCA2): Fanconi anemia (ORPHA:84, occasional)
- PAPPA2 (pappalysin 2): Short stature, Dauber-Argente type (OMIM:619489, 4/4)
- PEPD (peptidase D): Prolidase deficiency (ORPHA:742, occasional)
- PHEX (phosphate regulating endopeptidase X-linked): X-linked hypophosphatemia (ORPHA:89936, frequent)
- PHLDB1 (pleckstrin homology like domain family B member 1): osteogenesis imperfecta, type 23 (OMIM:620639, 5/5)
- POLR3H (RNA polymerase III subunit H): 46,XX gonadal dysgenesis (ORPHA:243, frequent)
- PROK2 (prokineticin 2): Kallmann syndrome (ORPHA:478, frequent)
- PROKR2 (prokineticin receptor 2): Kallmann syndrome (ORPHA:478, frequent)
- PSMC3IP (PSMC3 interacting protein): 46,XX gonadal dysgenesis (ORPHA:243, frequent)
- PTEN (phosphatase and tensin homolog): Segmental outgrowth-lipomatosis-arteriovenous malformation-epidermal nevus syndrome (ORPHA:137608, frequent)
- PUM1 (pumilio RNA binding family member 1): neurodevelopmental disorder with motor abnormalities, seizures, and facial dysmorphism (OMIM:620719, 1/1)
- RAD51 (RAD51 recombinase): Fanconi anemia (ORPHA:84, occasional)
- RAD51C (RAD51 paralog C): Fanconi anemia (ORPHA:84, occasional)
- RETREG1 (reticulophagy regulator 1): Hereditary sensory and autonomic neuropathy type 2 (ORPHA:970, very frequent)
- RFWD3 (ring finger and WD repeat domain 3): Fanconi anemia (ORPHA:84, occasional)
- SCN9A (sodium voltage-gated channel alpha subunit 9): Hereditary sensory and autonomic neuropathy type 2 (ORPHA:970, very frequent)
- SEMA3A (semaphorin 3A): Kallmann syndrome (ORPHA:478, frequent)
- SFRP4 (secreted frizzled related protein 4): Pyle disease (OMIM:265900, 2/2)
- SLC34A1 (solute carrier family 34 member 1): Hereditary hypophosphatemic rickets with hypercalciuria (ORPHA:157215, frequent)
- SLC34A3 (solute carrier family 34 member 3): Hereditary hypophosphatemic rickets with hypercalciuria (ORPHA:157215, frequent)
- SLX4 (SLX4 structure-specific endonuclease subunit): Fanconi anemia (ORPHA:84, occasional)
- SNX10 (sorting nexin 10): Autosomal recessive malignant osteopetrosis (ORPHA:667, very frequent)
- SOX10 (SRY-box transcription factor 10): Kallmann syndrome (ORPHA:478, frequent)
- SPARC (secreted protein acidic and cysteine rich): osteogenesis imperfecta type 17 (OMIM:616507, 2/2)
- SPIDR (scaffold protein involved in DNA repair): 46,XX gonadal dysgenesis (ORPHA:243, frequent)
- SPRY4 (sprouty RTK signaling antagonist 4): Kallmann syndrome (ORPHA:478, frequent)
- TACR3 (tachykinin receptor 3): Kallmann syndrome (ORPHA:478, frequent)
- TCIRG1 (T cell immune regulator 1, ATPase H+ transporting V0 subunit a3): Autosomal recessive malignant osteopetrosis (ORPHA:667, very frequent)
- TNFRSF11B (TNF receptor superfamily member 11b): Familial calcium pyrophosphate deposition (ORPHA:1416, occasional)
- TNFSF11 (TNF superfamily member 11): Autosomal recessive malignant osteopetrosis (ORPHA:667, very frequent)
- TREM2 (triggering receptor expressed on myeloid cells 2): Nasu-Hakola disease (ORPHA:2770, very frequent)
- TSPAN12 (tetraspanin 12): Familial exudative vitreoretinopathy (ORPHA:891, occasional)
- TYROBP (transmembrane immune signaling adaptor TYROBP): Nasu-Hakola disease (ORPHA:2770, very frequent)
- UBE2T (ubiquitin conjugating enzyme E2 T): Fanconi anemia (ORPHA:84, occasional)
- UFSP2 (UFM1 specific peptidase 2): spondyloepimetaphyseal dysplasia, di rocco type (OMIM:617974, 1/1)
- UNC45A (unc-45 myosin chaperone A): osteootohepatoenteric syndrome (OMIM:619377, 2/4)
- WDR11 (WD repeat domain 11): Kallmann syndrome (ORPHA:478, frequent)
- WNK1 (WNK lysine deficient protein kinase 1): Hereditary sensory and autonomic neuropathy type 2 (ORPHA:970, very frequent)
- WRN (WRN RecQ like helicase): Werner syndrome (OMIM:277700, 1/1)
- XRCC2 (X-ray repair cross complementing 2): Fanconi anemia (ORPHA:84, occasional)
- ZBTB20 (zinc finger and BTB domain containing 20): Primrose syndrome (OMIM:259050, 5/8)
- ZMPSTE24 (zinc metallopeptidase STE24): Hutchinson-Gilford progeria syndrome (ORPHA:740, occasional)
- ZNF408 (zinc finger protein 408): Familial exudative vitreoretinopathy (ORPHA:891, occasional)
- ZSWIM7 (zinc finger SWIM-type containing 7): 46,XX gonadal dysgenesis (ORPHA:243, frequent)

Phenotype: Reduced bone mineral density
A reduction of bone mineral density, that is, of the amount of matter per cubic centimeter of bones.
Identifier: HP:0004349
Synonyms: Decreased bone mineral density; Decreased bone mineral density Z score; Low solidness and mass of the bones
Parent terms: is a Abnormality of bone mineral density
Child terms with annotated genes: Osteopenia (343); Osteoporosis (337); Rickets (46); Osteomalacia (26); Generalized bone demineralization (2); Patchy variation in bone mineral density (1)
